Organism: Gallus gallus
Source: miRDB v6.0
Method: targets predicted by MirTarget, scored from 50 to 100; a score above 80 is most likely real

Predicted targets, score 80 to 90 (279):
AAR2, ADAMTS5, ADAMTS6, ADARB2, ADAT1, ADCY5, ADPRHL1, ADRB2, AGO1, ANKRD10, ANLN, ARHGAP19, ARHGAP20, ARHGAP25, ARHGAP39L, ARL3, ARMH4, ARPC5L, ARPP19, BCL7A, BTF3, C1GALT1, C1QL1, CALM1, CAPN9,
CAPZA2, CCDC43, CCNYL1, CCR7, CCSAP, CD8A, CDC37L1, CDR2, CEBPZ, CELF6, CGAS, CHAC1, CHMP5, CLIC5, CLNS1A, CLOCK, CMPK1, CNKSR2, CNNM2, COBLL1, COLQ, CPEB2, CREBRF, CRH, CRYM,
CSMD2, CTDSPL, CTNNAL1, CUL2, DAB1, DAGLA, DCAF12L2, DCAF4L2, DLL4, DMXL1, DNAJC16, DNAJC19, DNAJC6, DOCK11, DOCK7, DUSP7, DYNLT3, EDA, EED, EIF4E3, EPB41L4B, EPCAM, EZH1, FAM199X, FAM217B,
FAM81A, FAT4, FNIP2, G0S2, GAS2L3, GCN1, GDE1, GK2, GRIA3, GRM7, H6PD, HAGH, HAPSTR1, HDAC1, HEPHL1, HIC2, HIPK3, HNMT, HSPA4L, IARS, ICA1, IFFO2, IL2RB, IL31RA, IL33R,
IMPAD1, INSR, IST1, ITGBL1, KALRN, KCNA6, KCNJ2, KCTD20, KCTD7, KLHDC8A, KLHL18, KPNA3, KRT75L2, LIN28B, LIPT2, LOC101748913, LOC107051846, LOC121106448, LOC418927, LOC422442, LRIG1, MAGI3, MAN1A2, MAP1LC3A, MAT1A,
MCM3AP, MED26, MEOX2, MIDEAS, MOB3B, MPZL2, MTHFR, MTOR, MVB12B, MYEF2, MYLK, MYO1E, MYO5A, MYRIP, N4BP1, NANP, NATD1, NEBL, NEXMIF, NFATC2, NKD1, NKX2-1, NOC4L, NOS1, NPY5R,
NT5DC3, NTNG2, NUDT4, NUP50, OPRL1, OSBPL3, PABIR2, PASD1, PCSK1, PDCD5, PDPK1, PDYN, PELI2, PEX11A, PHF19, PHKA1, PHKA2, PI4K2B, PIK3R1, PIM1, PLA2G15, PLA2G4B, PLCE1, PLEKHB2, PNISR,
PPM1H, PPM1K, PPM1L, PRDM4, PRKCZ, PSD3, PTGFR, QKI, RAB11B, RAB23, RAB32, RAB9A, RAB9B, RAI14, RAP2A, RAPGEF6, RARB, RBM6, RCBTB2, RECQL5, RERG, RESF1, RGS8, RGS9, RIOK3,
RNASE6, RNF111, RORA, RPAIN, RPS6KA3, RRN3, RSPO1, SACK1F, SALL3, SARNP, SCRG1, SDF4, SELENOI, SELENOO, SEMA6D, SERPINB2, SHKBP1, SIAH1, SLC25A42, SLC35B1, SLC40A1, SLC45A3, SLC4A4, SLC6A11, SLC6A12,
SMNDC1, SMURF2, SMYD3, SNRK, SNX24, SNX8, SOCS6, SREK1, SRPRA, SSH2, SSR1, ST3GAL2, STK39, STXBP5, SYNE3, SYT14, TAB3, TBL1XR1, TCAIM, TEDC1, TMEM181, TMPRSS3, TNFAIP3, TNFRSF13B, TOLLIP,
TP53INP2, TPD52L2, TRAF6, TRIM23, TROVE2, TSC22D2, TSPAN17, TTC39B, UBN2, UHMK1, USP12, WSB1, WWP1, XK, XKR4, YARS, YWHAH, YWHAQ, ZBTB46, ZC3HC1, ZCCHC24, ZDHHC21, ZDHHC23, ZER1, ZFYVE28A,
ZMAT3, ZNF280D, ZNF292, ZNF652

Predicted targets, score 90 to 100 (209):
RNF34, STXBP3, NEDD4, SMAD7, CDCA4, KPNA6, NBEAL1, GFER, PTPN3, XKR6, BRD1, BAALC, ACSL3, USP15, PLPP3, PPM1E, DCLK1, NAGPA, ATP6V1B2, ANKRD26, UBXN7, MTMR3, CNTNAP1, USP25, AAMDC,
LGI2, PISD, LYPLA2, PCDH9, PLXNA1, SVEP1, AP1M1, CNOT6L, EXPH5, PICALM, WEE1, WIPI2, RUBCN, RND1, CCL19, IGSF9B, PPP2R5C, SNX16, TMTC2, MOB4, CAMSAP1, SUCO, TMEM120B, IPO7, NUFIP2,
ENTREP1, KIF5C, COL12A1, DPH3P1, DPP8, HVCN1, NF1, CACUL1, PLXNA2, STRADB, ABL2, FOXK1, PCDH17, ZCCHC2, UBASH3B, ZNRF2, SMAD7B, CDK17, PTPRR, ZBTB43, FEZ2, CHD2, VAT1, BICD1, ZNF367,
ZCCHC6, CCNE1, KIF1B, UBE4B, LRRTM1, SCAF11, USPL1, MSMO1, ZFR2, TLK1, SIK1, DDX3X, SLC4A8, PRKAR2A, CEP85L, CSDE1, DGKQ, FANCI, IRS4, RAB40B, RAD51B, ULK1, SALL1, ARHGAP5, KL,
HGF, SGK1, SOS2, NSMF, E2F3, ATG4B, LOC419409, DLL1, CCDC85C, RICTOR, ZFHX4, SLC25A37, USP42, KIAA1958, SHROOM2, BTRC, JAKMIP3, UHRF1BP1, ATXN2, ERLIN2, CAPN7, SESN1, MFN2, CPEB3, KIAA0930,
LSM11, RASSF8, CHMP2B, GEN1, TCEB1, JAG1, HLF, CCNJL, PLPP1, SMURF1, PAFAH1B1, TTC39A, PTPN14, MBNL2, RNF10, AKT3, KANK1, FAM78A, FGF7, SEC24A, HELZ, CHIC1, TENM2, SLC12A7, KIF21A,
EPHA5, ATP13A3, DPP9, FBXW7, POU2F1, TMC7, GPR63, TOMM34, TMEM55A, ALS2L, IGDCC3, NOL4L, PAPPA, ADAMTS3, EMC2, TBPL1, ACBD5, TGFBR3, RELN, ANKS1A, TTPA, LRRC32, CHRNA5, PHF13, IHH,
MIEF1, CHCHD3, DNMT3B, GPAT3, ADRA2C, PHC3, UBR3, RIMKLB, STC1, MB21D2, NXPE3, PTDSS1, SLC12A2, RNF43, LYN, RNF216, RECK, ONECUT2, SYNGAP1, ETNK1, SYNRG, USP3, STOX2, SLIT2, NEMP1,
BTAF1, TRMT9B, AVL9, SPRY4, TFDP2, C1orf21, LURAP1L, PAK3, SKI

Transcript models since retired from RefSeq, score 80 or more (279):
XM_015294841, XM_004937284, XM_015300476, XM_015291135, XM_015300478, XM_015300384, XM_015292386, XM_004939910, XM_015299634, XM_015300400, XM_015285288, XM_004935339, XM_015277328, XM_004941554, XM_015290375, XM_420182, XM_015281819, XM_015280746, XM_015291940, XM_015274385, XM_015276394, XM_015294352, XM_015291132, XM_004940602, XM_015274440,
XM_015276619, XM_004940601, XM_015299075, XM_015291942, XM_015291139, XM_015275300, XM_004934455, XM_015279660, XM_015282814, XM_015296153, XM_015290455, XM_015282882, XM_015282884, XM_004947757, XM_004937533, XM_004940500, XM_003642463, XM_015287475, XM_015274436, XM_015281048, XM_015290861, XM_015280718, XM_015282888, XM_015274431, XM_015291945,
XM_004940501, XM_015283749, XM_015275798, XM_015300475, XM_004940505, XM_015283857, XM_015282881, XM_004947452, XM_015275926, XM_015291781, XM_015297239, XM_015278444, XM_015289011, XM_015284398, XM_004939911, XM_015281029, XM_015274396, XM_015290457, XM_015300383, XM_015279663, XM_015286513, XM_015274425, XM_001234658, XM_015294842, XM_015291941,
XM_015300127, XM_015301620, XM_015291944, XM_015294839, XM_015292067, XM_015280065, XM_004937283, XM_004934760, XM_015278496, XM_015282815, XM_015281900, XM_015278388, XM_015291128, XM_415178, XM_015278708, XM_419698, XM_015277123, XM_015289410, XM_015278160, XM_015280742, XM_015291947, XM_015282891, XM_015274411, XM_015275298, XM_004937723,
XM_415108, XM_015282883, XM_004934761, XM_015283859, XM_015283860, XM_015294314, XM_420892, XM_015294376, XM_015286905, XM_015299078, XM_015299072, XM_015281836, XM_015284942, XM_015300479, XM_015291943, XM_015277630, XM_015277329, XM_015274407, XM_004937725, XM_015276399, XM_015291143, XM_015292118, XM_015299077, XM_015284939, XM_015290451,
XM_015287486, XM_015287489, XM_015289832, XM_004942673, XM_015275281, XM_015276555, XM_015281838, XM_015294193, XM_015301124, XM_015276393, XM_004940502, XM_422773, XM_015284554, XM_015274401, XM_015290266, XM_015281364, XM_015291127, XM_015281936, XM_015297713, XM_015294875, XM_015291134, XM_015291146, XM_015281831, XM_015284212, XM_015278953,
XM_015282890, XM_015279757, XM_015282885, XM_004940617, XM_015276873, XM_015281935, XM_015283011, XM_015296519, XM_015288794, XM_015291129, XM_015291136, XM_015294250, XM_015280066, XM_015288799, XM_015284730, XM_015283854, XM_015282889, XM_004940510, XM_015274392, XM_015290855, XM_004942746, XM_015291131, XM_015285289, XM_015281043, XM_015292610,
XM_004949588, XM_015285434, XM_015291937, XM_015286387, XM_015284829, XM_415304, XM_015275797, XM_015290857, XM_015275800, XM_015291988, XM_015283984, XM_015282793, XM_416008, XM_015281833, XM_425086, XM_015300399, XM_015284937, XM_015291130, XM_421964, XM_015290456, XM_015281061, XM_015284938, XM_004935338, XM_001235392, XM_015290822,
XM_015283382, XM_015299079, XM_015282886, XM_015280738, XM_426268, XM_015287273, XM_015288813, XM_418290, XM_015283863, XM_004939917, XM_015294195, XM_015284940, XM_015291986, XM_015282892, XM_015290427, XM_015293823, XM_015277124, XM_015277945, XM_004947756, XM_015291145, XM_015299635, XM_015288805, XM_424684, XM_004937731, XM_015302242,
XM_015281898, XM_015281040, XM_015277937, XM_015292248, XM_015275283, XM_015295324, XM_415406, XM_015275297, XM_015274382, XM_015286386, XM_015294840, XM_015284941, XM_015290860, XM_015279063, XM_015278922, XM_415651, XM_015288705, XM_004940506, XM_416715, XM_015287487, XM_015284514, XM_015274443, XM_015291140, XM_015282887, XM_015276553,
XM_015280698, XM_015299023, XM_004941065, XM_015290433, XM_015294874, XM_415936, XM_015276556, XM_015294199, XM_015290449, XM_015272814, XM_015300200, XM_015290453, XM_004937722, XM_015291515, XM_015300124, XM_015296321, XM_015299073, XM_015290450, XM_015292784, XM_015291728, XM_015290856, XM_015289957, XM_015282794, XM_015290428, XM_015276519,
XM_015281832, XM_015283855, XM_015277284, XM_015299636

microRNA: gga-miR-15b-5p
